Organism: Caenorhabditis elegans
Source: WormEnrichr library GO Molecular Function GeneRIF Predicted zscore
Set type: genes predicted for the term from their co-expression with genes already linked to it

Genes (200):
nkb-1 ncx-2 vha-11 ptpn-22 srdh-1 ipgm-1 act-5 gon-1 atn-1 ketn-1 gly-5 inx-16 maph-1.1 gcy-28 mct-4 eat-6 Y69A2AR.18 vha-6 ceh-18 ZK1321.4 pcp-1 vha-5 mup-2 ZC434.9 ifc-2
haf-4 vha-20 drh-2 glt-1 C05D12.3 nhx-8 rps-4 pqn-22 mlc-1 tpi-1 F09B12.3 dsc-4 hpo-34 pgp-3 C23H3.2 ampd-1 B0303.11 tep-1 AC3.5 haf-9 tax-6 kcc-1 dapk-1 abt-4 catp-7
ptr-24 ogdh-1 cept-1 kola-5 ptr-21 hrg-11.2 C31H5.6 T21C9.6 T16G12.1 itr-1 mca-3 alh-6 K09E9.1 aqp-7 math-26 kcc-2 aco-2 eelo-2 acs-5 H43E16.1 sma-5 hlh-11 lec-1 skpo-3 mua-6
F49E2.2 ltah-1.2 mct-3 hxk-2 fard-1 strt-10 csq-1 rpl-4 hsp-6 tnt-2 acl-7 pept-1 cah-3 wars-1 pcp-3 spig-11 klf-1 bcf-1 C49A9.9 C12D12.1 fbl-1 bcat-1 elo-3 htrl-1 gtl-1
trak-1 ZK121.2 itx-1 snf-3 T08B1.1 nhr-27 gyg-1 sma-4 T12D8.9 scpl-1 smp-2 ctsa-3.1 F56F10.1 pat-12 Y43C5A.2 ctsa-2 vha-16 zig-11 K02F3.2 mrpl-45 adt-2 T19D12.4 nkb-3 irg-7 gldc-1
T23E7.2 gck-3 spl-1 Y54F10AM.8 let-805 rpl-5 mrps-30 clh-1 R09H10.5 tyr-6 F21D5.3 mma-1 mccc-1 pxn-1 dlat-1 Y16B4A.2 alh-8 hir-1 rpl-6 ifb-1 ifo-1 exc-15 nep-2 Y47G6A.5 lev-11
prdh-1 pmt-1 Y37E3.17 nuo-5 ifb-2 gei-1 nep-22 kola-2 kdin-1 F46H5.7 gfm-1 bar-1 nep-17 R07E3.1 cpz-2 hrg-11.4 alp-1 bas-1 pes-7 erm-1 dec-7 F07A11.4 klp-4 rpl-7 T19D12.1
spin-1 fshr-1 asp-5 mrp-1 nrfl-1 C01B10.3 F22E12.1 scav-1 Y102A11A.3 rskn-2 rpl-17 C18B2.5 hrg-11.3 nhx-2 gdh-1 nlp-16 akap-1 ifa-1 him-4 mans-2 xdh-1 catp-1 Y32F6A.4 cpna-1 tyr-1

Gene set: phospholipid scramblase activity (GO:0017128)
